# sarcomerogenesis

Organism: Canis lupus familiaris
Source: Gene Ontology annotations
Aspect: biological process
Evidence codes: IEA electronic annotation

The process in which sarcomeres are added in series within a fiber.

Genes annotated directly (2):
- TCAP (titin-cap): involved in, IEA
- TTN (titin): involved in, IEA

Identifier: GO:0048769
Synonyms: myofibril production
Parent terms: is a actomyosin structure organization; part of myofibril assembly
